Transcription factor: TFAP2B (transcription factor AP-2 beta)
Species: Homo sapiens
Database: ChEA3 tissue library, breast
Content: genes co-expressed with the factor in samples of this tissue

Co-expressed genes (300):
PRODH FGFR4 AC007325.2 AC005077.14 HID1 CYP4Z2P ARHGAP32 ARHGEF38 ARFGEF3 C2orf72 LGALS8 TRIM3 CRACR2B RP11-2G17.1 DLK1 NXPH1 SPINK8 ARHGAP40 PHF8 CH17-64J14.4 LRRC75B RP11-1319K7.1 RP11-195E2.2 NBEAL2 CISH
MIA3 PPIL2 ARHGAP8 TMEM86A TMEM8B AP1G2 MLPH ST6GALNAC2 ELAPOR1 HEPACAM2 PILRB INPP5J CSAD CES5AP1 PPFIBP2 TNRC6C RPL35AP31 AC006978.6 PLXNB1 NFIA PBX1 GALNT7 SLFN13 ARVCF F7
KMO TMEM63A RGL2 SGSM3 NPIPA7 PNPLA7 SRRM2 EEF2K EFS AGAP6 SPDYE11 ZNF609 AR TMEM268 MTCL2 SPDYE10 GOLGA2P5 SLC2A10 NVL RP11-287J9.1 SLC44A4 FAAH ZBTB7C CASD1 INTS3
EPS8L1 MST1R IRF2BP2 SLC7A8 NAIP TTC6 EHMT1 ALDH3B2 RP11-115D7.3 MBD6 KIAA0319L CEP95 ANKRD30A SPDYE9 TPCN1 CAPN13 SEC16A SLC1A4 TSC2 RP11-848G14.2 MUC6 TRPM4 SLC25A29 NPIPA1 CNKSR1
RHPN1 ABCC11 LRRC31 KIAA1217 OSTCP1 CD46 DDX17 REEP6 FHOD1 ZNF692 TMEM62 CREB3L4 ERBB3 STK36 SPRED2 EFCC1 TOX3 CDSN TMEM63C GABBR1 DACH1 TC2N CNTNAP2 RP11-1305N21.3 TAFAZZIN
TBCAP2 SPDYE3 CPT1B GRAMD4 AGAP5 GOLGB1 P4HTM SOX13 RP11-974F13.1 GGT1 LRIG1 TBX3 PLXNA3 ANKRD30BP1 RP11-184J23.2 SLC16A5 CERS4 IFT140 LZTR1 RP11-124L9.1 ATP8A2P1 PI4KA MPV17L ACAP3 AGAP4
BCAM LRRC37A3 ZMAT1 DOP1B D2HGDH RP11-98J23.2 CASZ1 ZNF467 SPG11 EME2 ROGDI ARID4B LRRC26 LONP2 IFT172 TAF13P2 EGLN3 RRP7BP GALNT6 TTC3 RP11-666O2.5 ANKRD30B GARIN6 HCAR1 RP11-1212A22.4
RP11-141C7.2 PHF12 SOCS5P2 AC093838.4 SHC2 TEAD3 CHDH TFAP2A SPDYE8 LUC7L3 ACVR1B IGSF9 DCAF10 DCD AGAP9 UNC5A ARFIP2 KIAA0040 PHKA2 MYO15B RABEP2 PEG10 OR52N3P DLG3 CLK2
WDR90 NEIL1 PKD1P6 C1orf115 CTC-470E21.1 UBAP2 GBA2 ARSD CDK5RAP3 SERTAD4 SRCIN1 CDH12P2 BBS1 AKAP8L HSF4 GTF2IRD2B MLLT6 PIGQ TSPOAP1 TMEM94 ZNF577 NFIC ZNF862 PLEKHA6 RP11-124L9.2
GREP1 ARRDC1 IKBKB MED12 GUSBP9 RPL7P26 VN1R53P GGA1 HMG20B MRTFB ECHDC2 SIPA1L3 PDCD4 ZKSCAN1 PPOX MYO6 HMGB3P11 CGNL1 RERE NUMA1 SRMS CH17-5A7.1 MATCAP1 FAIM2 NPIPB3
HDAC6 CFAP44 TGFB3 TP53I11 TNFRSF14 CCDC74B RBM47 TNK2 AC138969.4 PRR36 TCEA3 TELO2 IRX5 MEGF6 ASNSP3 PARP6 SBK1 DGCR8 DTX3 ZNF652 AKAP9 SLC9A5 DUSP5P1 PRELID3BP3 SMC1B
TMEM254 IFT27 CD164 ZFP36L1 COG7 MEMO1P1 CTD-3030D20.1 WASH2P SYCP2 PLEKHG4 CAPN8 AUTS2 KIF12 MAPT PAQR6 TMEM87A TTLL3 SLTM GRIN1 PKD1 B4GALT3 MAN2A2 RREB1 PICK1 CABIN1
